Organism: Homo sapiens
Source: Harmonizome dataset Kinase Library Serine Threonine Kinome Atlas
Set type: kinase
Association: substrate-kinase associations from high-thorughput phosphoproteomics data
Measurement: protein phosphorylation by PSPA

Genes (100):
DGKZ, HEXIM1, KSR1, ARHGAP39, DCUN1D4, PDLIM4, IFT74, FIP1L1, PRICKLE3, CTR9, AKAP12, APTX, ORAI1, RBM5, BIVM, SCAP, MYO1F, CHD1, ZFYVE26, TBC1D4, GPRIN1, PRPF40A, MKI67, ARHGEF12, TRPS1,
MVD, CRACR2B, RECQL4, STARD8, PALLD, FRMD4B, GATA1, GPBP1L1, ZC3HAV1, ARID1A, EIF4B, TCF20, PLPP7, PLCB3, SOX9, PLEKHG2, SRSF2, MLLT6, TMEM237, ING5, AMPH, TACSTD2, STXBP5, FLJ22184, NFIC,
TCOF1, HERC1, MAPT, RICTOR, RBAK, DRD4, ZNF219, CBX8, BAIAP2L2, GTF3C1, PRM2, CAMSAP1, GARRE1, PYGO2, SORBS2, FKBP15, PPP1R26, ANKS1A, GAS2L1, SIPA1L1, HNRNPA1, AFF2, TMEM94, UBA1, WDR44,
RARA, SUFU, FUS, LYSMD4, TBC1D2B, STARD13, RBM12B, ADRA1B, KIF14, SMTN, PPIP5K2, PAG1, RNF19A, PIANP, GPBP1, UHRF1, RARG, DENND4A, RFX5, DNAJB14, SCAF11, GTF2F1, ALPK3, PHC3, NFX1

Set: PIM3
Pim-3 proto-oncogene, serine/threonine kinase. The protein encoded by this gene belongs to the Ser/Thr protein kinase family, and PIM subfamily. This gene is overexpressed in hematological and epithelial tumors and is associated with MYC coexpression. It plays a role in the regulation of signal transduction cascades, contributing to both cell proliferation and survival, and provides a selective advantage in tumorigenesis. [provided by RefSeq, Jun 2012] (NCBI Entrez Gene Database, 415116)
